Organism: Bos taurus
Source: Gene Ontology annotations
Aspect: biological process
Evidence codes: IBA biological aspect of ancestor; IEA electronic annotation; ISS sequence or structural similarity

Genes annotated directly (3):
- ACHE (acetylcholinesterase): involved in, IEA
- LIMD1 (LIM domain containing 1): involved in, ISS; IEA
- PTHLH (parathyroid hormone like hormone): involved in, IBA

GO term: osteoblast development
The process whose specific outcome is the progression of an osteoblast over time, from its formation to the mature structure. Osteoblast development does not include the steps involved in committing a cranial neural crest cell or an osteoprogenitor cell to an osteoblast fate. An osteoblast is a cell that gives rise to bone.
Identifier: GO:0002076
Parent terms: is a cell development; part of osteoblast differentiation
